Transcription factor: NME2 (NME/NM23 nucleoside diphosphate kinase 2)
Species: Homo sapiens
Database: TFLink, small- and large-scale evidence

Targets (1757):
AARD, ABCA13, ABCA8, ABCB4, ABCC4, ABHD16B, ABHD17B, ACAD9, ACBD5, ACBD7, ACKR1, ACOD1, ACP5, ACSBG2, ACSF2, ACTA1, ACTG1, ACTL6B, ACTL7B, ACTMAP, ACTN2, ADAM10, ADAM17, ADAMTS1, ADAP2,
ADAT2, ADGRD1, ADGRD2, ADGRG1, ADH1B, ADH1C, ADIPOQ, ADORA1, ADRA1A, AGRP, AHNAK, AHNAK2, AHR, AHSP, AIRIM, AK1, AKAP1, AKIP1, AKR1A1, AKR1D1, AKT2, ALCAM, ALDH1A3, ALDH5A1, ALG11,
ALOX15B, ALPK1, AMBN, AMMECR1, AMOTL2, AMPD3, AMPH, ANAPC11, ANGPT1, ANGPTL6, ANKEF1, ANKRD1, ANKRD16, ANKRD44, ANKRD53, ANKRD9, ANKS6, ANKUB1, ANO10, AP2B1, APBB1, APCS, APEH, APLP1, APOL1,
APOL4, APOLD1, ARAP3, ARHGAP18, ARHGAP26, ARHGAP39, ARHGAP40, ARHGEF15, ARHGEF37, ARK2C, ARL2, ARL2-SNX15, ARMC9, ARMH4, ARR3, ARRB1, ARVCF, ASB18, ASDURF, ASIC1, ASNSD1, ASPRV1, ATAD1, ATAD3C, ATG101,
ATG4C, ATP10B, ATP4B, ATP6V0A4, ATP6V1C2, ATP6V1E1, ATP8A2, ATPAF2, ATXN1, ATXN2, AVP, AXL, B3GAT2, B3GNT3, BARHL1, BASP1, BATF2, BAZ1A, BAZ2A, BCAS2, BCKDHA, BCL2, BCL2A1, BDH2, BEX1,
BLK, BLOC1S3, BLTP2, BLVRA, BMS1, BNC2, BOD1L1, BPIFB4, BPIFC, BRINP3, BRPF3, BTN2A1, BUB1B, C10orf90, C11orf65, C11orf96, C11orf98, C12orf76, C14orf119, C16orf96, C17orf67, C17orf75, C19orf53, C19orf84, C19orf85,
C1orf94, C1QC, C1QL4, C1QTNF7, C1S, C20orf144, C20orf96, C2CD2, C2orf69, C3orf36, C3orf52, C3orf70, C4orf17, C7, C8orf58, C8orf74, C9orf85, CA11, CABIN1, CACNA1E, CACUL1, CALHM6, CALML4, CALN1, CAMK1G,
CAMK2A, CAP2, CAPG, CAPN2, CAPSL, CAPZA2, CARD11, CARINH, CASTOR1, CBLB, CBS, CCDC125, CCDC137, CCDC142, CCDC18, CCDC187, CCDC70, CCDC81, CCDC88A, CCDC89, CCDC93, CCL26, CCL7, CCN2, CCNB1IP1,
CCR10, CCR2, CCR7, CCSAP, CCSER2, CCT8L2, CD19, CD1B, CD1E, CD244, CD300A, CD300H, CD300LG, CD40LG, CD53, CD58, CD59, CD72, CDC16, CDC42SE1, CDCP2, CDH20, CDHR3, CDK1, CDKL5,
CDNF, CDR2L, CDRT4, CEACAM8, CEBPA, CELF2, CELSR1, CENPO, CEP126, CEP192, CEP290, CEP70, CEPT1, CERCAM, CERK, CERS6, CFAP418, CFL2, CGNL1, CHAC1, CHAT, CHCT1, CHD2, CHD3, CHMP3,
CHORDC1, CHRM3, CHRNB1, CHST13, CHST3, CHST8, CHTOP, CHURC1, CHURC1-FNTB, CILP, CIMIP2C, CIROP, CISD1, CIT, CKAP5, CKB, CKLF, CKLF-CMTM1, CLCN6, CLDN14, CLDN16, CLDN17, CLDN5, CLEC12B, CLEC14A,
CLEC16A, CLEC17A, CLEC2A, CLEC4D, CLK3, CLN5, CLPS, CLRN1, CLSTN3, CLVS2, CMA1, CNGA3, CNGA4, CNIH3, CNMD, CNNM4, CNOT9, CNTLN, COBL, COCH, COG6, COG7, COL11A1, COL1A2, COL27A1,
COL5A1, COL6A2, COL8A2, COLGALT2, COLQ, COMP, COTL1, CPN2, CPNE3, CPNE5, CPVL, CR1L, CRACR2A, CRACR2B, CRB1, CRCT1, CREB1, CRP, CRTAC1, CRTC2, CRYBB2, CRYGB, CRYGN, CRYM, CRYZ,
CSMD3, CSNK1A1, CSNK1G2, CSPP1, CSRNP2, CSRNP3, CST1, CST11, CST8, CSTA, CTDSPL2, CTSA, CTSK, CUX1, CUX2, CWC22, CXXC4, CYB561, CYBRD1, CYLD, CYP11A1, CYP26B1, CYP4F3, CYP7A1, CYTIP,
DACH2, DAOA, DARS2, DBNDD1, DBR1, DBX2, DCAF6, DCAF7, DCAF8, DCBLD2, DCC, DCD, DCTN2, DDB2, DDHD2, DDR2, DDX11, DDX18, DDX42, DDX59, DECR1, DEFB108B, DEFB116, DEFB136, DENND4B,
DERL1, DEXI, DHRS7C, DHX36, DHX8, DIABLO, DIP2C, DIS3, DLX3, DMD, DNAH17, DNAH6, DNAI1, DNAJB13, DNAJC2, DNAJC5B, DNAJC6, DOK1, DOK2, DPH1, DPP10, DPPA5, DPYSL3, DRAXIN, DRC1,
DRD2, DRD5, DSCAML1, DTD1, DTNA, DTNBP1, DTX3, DTX3L, DUOX1, DUOXA1, DUSP5, DYNC1LI1, DYNC2LI1, DYNLRB2, DYRK2, E2F2, EBF1, EBF3, EBP, ECE1, ECHS1, EDC4, EDDM13, EDEM1, EDN1,
EDNRA, EEF1AKMT4-ECE2, EEF2KMT, EFCAB7, EFNA2, EGR1, EGR4, EHD1, EHMT1, EIF6, ELAC2, ELL2, ELOA3BP, EMB, EMG1, EMP1, EMP2, ENKUR, ENO1, ENPP3, ENPP6, ENTPD1, ENTPD3, EPB41, EPB41L3,
EPC1, EPG5, EPHA1, EPHA5, EPHB1, EPS15L1, ERAP1, ERCC2, ERG, ERGIC1, ERN1, ERP29, ESRRB, ETNK2, EVX1, EVX2, EXD3, EXOC4, EXOSC6, EXT1, EYA1, FAHD1, FAHD2A, FAM107A, FAM131B,
FAM168A, FAM178B, FAM186B, FAM209A, FAM217B, FAM220A, FAM241A, FAM3B, FAM3C, FAM3D, FAM78B, FAM9B, FANCG, FASLG, FAT2, FAT4, FAXC, FBL, FBXL15, FBXL4, FBXO33, FBXO45, FBXO48, FCHO2, FCHSD2,
FCN3, FCRLA, FDCSP, FECH, FEM1C, FERMT1, FFAR3, FGD3, FGF2, FGF22, FGF6, FGF7, FGF9, FGFBP1, FGFBP3, FGR, FHIP2A, FIGN, FILIP1L, FLG2, FMN2, FNDC4, FNIP2, FOSL1, FOXA2,
FOXE3, FOXI1, FOXL2, FOXL2NB, FOXP1, FOXP3, FOXS1, FRA10AC1, FRK, FRMPD1, FSD2, FST, FSTL3, FURIN, FUT1, FUT2, FXYD1, FYRD1, FZD6, G6PC1, GABRA1, GABRA5, GADL1, GAL3ST4, GALNT16,
GALNT3, GARIN6, GATA2, GATAD1, GBP2, GCA, GCC2, GCDH, GCKR, GCLC, GDPGP1, GEM, GFRA1, GFRA2, GGA3, GGN, GHR, GIN1, GINS3, GIP, GJA1, GJA5, GK5, GKN1, GLE1,
GLIPR2, GLMP, GLRX5, GLT1D1, GLT8D2, GLYATL1, GLYATL1B, GMFB, GNA15, GNG13, GNLY, GNPTG, GNRH1, GOLGA6L22, GOLGA6L6, GOLM2, GPAM, GPHA2, GPM6A, GPR142, GPR156, GPR171, GPR173, GPR18, GPR22,
GPR35, GPR37L1, GPR45, GPR63, GRAMD1B, GRAMD1C, GRB14, GREM2, GREP1, GRIK1, GRIK5, GRIP1, GRM1, GRP, GSAP, GSDMB, GSTA4, GTF2A1, GTF2B, GTSF1L, GUCA1A, GUCA1C, GUCA2A, GUCY2D, GUCY2F,
H2AC14, H2BC5, H2BW2, H4C1, HADHA, HAS2, HAUS3, HBZ, HCK, HDDC2, HDHD2, HELT, HEPH, HEPN1, HES1, HES7, HESX1, HIF3A, HMBOX1, HMCES, HMGB4, HMGN5, HMHB1, HNF1A, HOXA10,
HOXA2, HOXA3, HOXA6, HOXC8, HOXD3, HPCAL1, HPDL, HRH1, HSDL1, HSF2, HSF4, HSPA2, HSPB3, HSPBAP1, HTR2A, HTR2B, HTR3D, HUNK, HVCN1, HYCC1, HYDIN, IDI2, IFNA1, IFNA4, IFNE,
IFNL2, IFNL3, IFNLR1, IFNW1, IFRD2, IGDCC4, IGHV7-4-1, IGHV7-81, IGKV1-39, IGKV1D-39, IGKV2D-40, IGKV3-7, IGLC3, IGLV5-48, IGSF5, IL11, IL17REL, IL18BP, IL1B, IL1RN, IL3, IL37, IL40, IL6ST, INCA1,
INKA1, INSM2, INSR, INTS5, INTS8, IPO11, IPPK, IQCE, IQCK, IQGAP1, IQUB, IRAK1BP1, IRAK4, IRF6, ISG20, ISL2, ISLR, ITGA2, ITGA9, ITGB3, ITPKB, ITSN2, IVD, IZUMO1, IZUMO3,
JADE3, JPH2, JPH4, KAT7, KBTBD4, KBTBD6, KCMF1, KCNA10, KCNAB2, KCNC3, KCND3, KCNE1, KCNH4, KCNH7, KCNIP3, KCNJ12, KCNK1, KCNK2, KCNK3, KCNK5, KCNMB3, KCNQ2, KCNS2, KCNT2, KCTD19,
KCTD20, KCTD21, KDM4F, KIAA0232, KIAA0319, KIAA0319L, KIF9, KIT, KITLG, KLHDC9, KLHL14, KLHL20, KLHL22, KLHL23, KLHL29, KLHL4, KLHL40, KLK12, KLK5, KLK6, KMO, KMT2A, KMT5C, KNG1, KNL1,
KREMEN1, KREMEN2, KRI1, KRIT1, KRT222, KRT32, KRT5, KRT77, KRT80, KRTAP10-10, KRTAP10-11, KRTAP10-2, KRTAP10-3, KRTAP10-4, KRTAP10-9, KRTAP12-1, KRTAP13-3, KRTAP19-4, KRTAP19-6, KRTAP23-1, KRTAP3-2, KRTAP4-3, KRTAP4-4, KRTAP9-6, KRTDAP,
KTN1, L3MBTL1, LAMB4, LAMP1, LAMP3, LAMP5, LARGE2, LCE1A, LCE1C, LCE2B, LCN10, LDB2, LDHC, LDLRAD3, LECT2, LHX6, LHX9, LIN7A, LIN9, LINC02881, LINC02898, LINC02914, LINC03043, LIX1L, LMNA,
LMO1, LMTK3, LNPEP, LOC102724560, LOC114841037, LOC440313, LPAR6, LRAT, LRP1B, LRP3, LRRC14B, LRRC30, LRRC3C, LRRC4, LRRC55, LRRC75A, LRRK2, LRTM3, LRTOMT, LSM1, LSMEM1, LSP1, LURAP1, LUZP2, LUZP4,
LVRN, LYG2, LYLDT1, LZTS2, M1AP, MAB21L2, MAD2L1BP, MAEL, MAF, MAGEB1, MAGED2, MAGEL2, MAGI2, MAK, MALRD1, MANBAL, MANSC1, MAP1A, MAP1LC3C, MAP1S, MAP2K2, MAP3K8, MAP7, MAPK13, MARCHF4,
MARCHF6, MASP2, MAT1A, MATCAP1, MATR3, MB21D2, MBL2, MCC, MCOLN3, MCUR1, MDH2, MDM4, MED24, MED28, MEDAG, MEGF6, MEOX1, METAP1D, METTL21C, MEX3A, MGAT3, MICOS10, MICOS10-NBL1, MID2, MIOX,
MIP, MLLT11, MMP16, MMP9, MOGAT2, MOGS, MON1B, MORN1, MORN4, MOSPD3, MPI, MPPED2, MPZ, MPZL2, MRO, MRPL1, MRPL34, MRPL43, MRPL54, MRPS21, MRPS23, MS4A10, MS4A6A, MS4A6E, MSANTD1,
MSH3, MSRB3, MSTO1, MT1HL1, MTCP1, MTDH, MTOR, MTRF1L, MTRNR2L1, MTRNR2L7, MUCL1, MVP, MYBPC1, MYC, MYH15, MYO6, MYOT, MYRIP, MYT1L, MZT1, NAA16, NAALADL1, NAE1, NAGK, NANOGP8,
NANOS2, NAP1L1, NAT8, NBL1, NBPF1, NCOA6, NCOR2, NCR2, NDNF, NDP, NDRG1, NDUFB3, NDUFB8, NEBL, NECAB2, NEDD4L, NEK1, NEK2, NES, NEURL3, NFIB, NFKB1, NFYC, NHLH1, NHS,
NIBAN1, NIN, NIPA1, NIPAL2, NIT1, NKIRAS2, NKPD1, NKX2-8, NLGN2, NLGN4X, NLRC4, NLRP12, NMUR1, NMUR2, NOD2, NODAL, NOG, NOL12, NOL4, NOL7, NOTUM, NOX4, NPAS3, NPEPL1, NPHP3,
NPL, NR1H4, NR1I3, NRG2, NRK, NRN1, NRSN2, NT5C3B, NT5DC4, NT5E, NTF4, NTM, NTMT1, NUAK1, NUDT12, NUDT15, NUDT6, NUP188, NUP93, NUTF2, NYAP2, OARD1, OAZ1, OBSL1, OCIAD1,
ODAD1, ODAD4, ODAM, OGA, OGDH, OGFR, ONECUT2, OPHN1, OPN4, OPTN, OR10G2, OR10G7, OR10G8, OR11L1, OR13D1, OR13G1, OR14A16, OR14K1, OR1A1, OR1N2, OR2A5, OR2B11, OR2F1, OR2M2, OR2M4,
OR2Y1, OR3A3, OR4A15, OR4D10, OR4K13, OR4K14, OR4P4, OR51A7, OR51D1, OR52A1, OR52K2, OR52W1, OR6C68, OR6J1, OR6K3, OR6N1, OR6N2, OR8S1, OR8U3, OR9Q1, ORC4, OSBPL3, OSTF1, OTOF, OTOG,
OTOP3, OTOR, OTP, OVCH2, OVOL1, OXNAD1, PABPC5, PADI1, PAGE3, PAPOLA, PAPOLG, PAPPA, PAQR8, PAQR9, PARD6A, PASD1, PAX2, PAX4, PAXBP1, PBK, PCCB, PCDH20, PCDHA1, PCDHA4, PCDHA6,
PCDHB15, PCDHGA3, PCNP, PDCD2L, PDE11A, PDE1B, PDE3B, PDE4B, PDE4D, PDGFRL, PDHX, PDIK1L, PEBP1, PECR, PELI1, PENK, PEX16, PEX2, PFAS, PFDN5, PGAM4, PGC, PGLYRP3, PGM2L1, PHC1,
PHF12, PHF5A, PHGR1, PHLDA3, PHOSPHO2, PHYHIPL, PI4KB, PIGS, PIK3AP1, PIK3CA, PIK3CG, PINLYP, PIP4K2A, PKDCC, PLA2G2F, PLAAT1, PLAU, PLCZ1, PLEK2, PLEKHA5, PLEKHH2, PLEKHM2, PLEKHS1, PLGRKT, PLK1,
PLN, PLPP5, PLSCR1, PMFBP1, PMS1, PNCK, PNLIP, PNLIPRP3, PNMA8C, PNP, PNPLA1, PNPLA8, POF1B, POGK, POGLUT1, POGZ, POLE3, POLE4, POLN, POLR1D, POLR1G, POLR2F, POLR2H, POLR3G, POMGNT1,
POU2F2, POU3F3, POU3F4, POU6F2, PPAN, PPDPFL, PPHLN1, PPID, PPIL2, PPM1D, PPP1R26, PPP1R36, PPP1R3E, PPP2CB, PPP2R1A, PPP2R2B, PRAC1, PRAC2, PRDM6, PRKCE, PRKCQ, PRKCSH, PRKG1, PRKG2, PRKRA,
PROC, PROP1, PROSER1, PROX2, PRPF19, PRPS2, PRR14, PRR18, PRR20D, PRSS50, PRSS53, PRY, PSG7, PSG8, PSMD2, PSMD8, PSME1, PSMG4, PTCHD4, PTGDR, PTGDS, PTGES3L, PTGR2, PTHLH, PTPN3,
PTPRJ, PTPRQ, PTPRU, PTTG2, PUM2, PUS7, PVR, RAB1A, RAB28, RAB29, RAB3IP, RAB5B, RABGEF1, RABL3, RAD23B, RAD52, RAET1E, RAET1G, RAI14, RAI2, RAMP3, RAP1B, RAPGEF6, RARS1, RASA4,
RASA4B, RASD2, RASGRF1, RASGRF2, RBAK, RBFA, RBM23, RBMS1, RBMS2, RBPJ, RCBTB2, RD3, RDH5, REEP2, RETREG1, RETREG2, RFK, RFLNB, RFX6, RGMA, RGS2, RGS20, RGSL1, RHBDD3, RHOJ,
RIC3, RIMBP3, RLN2, RMDN1, RMP64, RNASE10, RNF130, RNF166, RNF182, RNF216, RNPC3, ROGDI, RP1, RPA2, RPGRIP1, RPL26L1, RPL27, RPL29, RPS19, RPS25, RPS4Y1, RPS6, RPUSD4, RRP36, RSPH4A,
RTL9, RTN4, RTP1, RUFY2, RUSF1, RYR3, S100A13, S100A6, S100A7A, SAMD12, SAMD5, SARS2, SAXO2, SAYSD1, SCAMP5, SCAP, SCGB1D1, SCIN, SCML1, SCN9A, SCP2D1, SCTR, SCYGR3, SCYGR4, SDHAF2,
SECTM1, SELENBP1, SELENOK, SEMA6A, SERPINA11, SERPINA3, SERPINA7, SERPINB12, SERPINB13, SERPINE1, SERTAD3, SET, SETBP1, SETD1A, SEZ6L2, SFRP2, SFRP4, SFRP5, SFXN2, SGCZ, SGPL1, SGSM2, SH2D2A, SH2D6, SHCBP1,
SHMT2, SHROOM4, SIGLEC10, SIGLEC12, SIGLEC14, SIGLEC5, SIK1, SIN3A, SIN3B, SIX3, SLC12A3, SLC13A1, SLC15A1, SLC15A2, SLC16A3, SLC17A3, SLC18A3, SLC1A1, SLC1A3, SLC1A4, SLC1A7, SLC22A1, SLC22A10, SLC22A5, SLC24A4,
SLC25A10, SLC25A11, SLC25A15, SLC25A17, SLC25A21, SLC25A42, SLC29A4, SLC2A9, SLC30A10, SLC35A4, SLC35B4, SLC35F2, SLC35F3, SLC38A5, SLC38A8, SLC40A1, SLC41A1, SLC44A5, SLC46A2, SLC4A1, SLC66A1LP, SLC68A1, SLC6A15, SLC71A3P, SLC7A2,
SLC9A2, SLC9A4, SLFNL1, SLIT3, SLITRK1, SLITRK2, SMAD2, SMAP2, SMG5, SMIM29, SMIM30, SMIM36, SMIM8, SMLR1, SMURF1, SMYD1, SNRPA, SNRPD2, SNU13, SNX16, SOCS2, SOD1, SORBS3, SOST, SOX5,
SOX7, SOX9, SP5, SPACA6, SPAG8, SPATA13, SPATA19, SPATA25, SPATA6, SPCS1, SPDYE4, SPEM1, SPIDR, SPINK6, SPPL2A, SRC, SRD5A2, SRPX2, SRRM2, SRSF1, SRSF11, SSC5D, SSPN, SSRP1, SSTR1,
ST3GAL3, ST6GALNAC2, ST8SIA4, STAMBPL1, STARD4, STAT2, STAU1, STC1, STIP1, STK40, STN1, STRN4, STT3B, STX17, STX7, SUCLA2, SUGT1, SULF1, SULT1B1, SULT1E1, SUMF1, SUOX, SV2C, SWT1, SYNJ2,
SYT1, SYT13, SYT15, SYT7, TAAR1, TAAR6, TACO1, TAF4B, TAFA5, TAFAZZIN, TANC1, TARBP2, TARDBP, TAS1R2, TBC1D17, TBL1X, TBPL2, TC2N, TCEA3, TCEAL8, TCF7L1, TDG, TEKT1, TENM2, TEX26,
TEX35, TFCP2L1, TGFB3, TGFBR3, TGIF1, THADA, THAP5, THAP7, TIMMDC1, TIMP1, TIMP3, TINAG, TLCD3B, TLNRD1, TLR1, TLR6, TMA7, TMC6, TMED7, TMEM117, TMEM120B, TMEM135, TMEM140, TMEM143, TMEM14EP,
TMEM150B, TMEM170B, TMEM184A, TMEM192, TMEM204, TMEM216, TMEM219, TMEM220, TMEM222, TMEM237, TMEM240, TMEM270, TMEM39A, TMEM40, TMEM45B, TMEM52B, TMEM59, TMEM82, TMEM87B, TMEM8B, TMEM91, TMEM95, TMEM9B, TMIGD3, TMPRSS3,
TNFSF13B, TNPO1, TNS4, TOM1L1, TOP2A, TOR2A, TPI1, TPM4, TPPP2, TPR, TPRX1, TPST1, TPST2, TRAF7, TRAJ1, TRAJ40, TRAJ41, TRANK1, TRAPPC6B, TRAV1-2, TRAV12-1, TRAV12-2, TRAV20, TRAV29DV5, TRAV40,
TRAV5, TRBV14, TRBV28, TRBV7-7, TRDJ4, TREML1, TREML4, TRGV10, TRHDE, TRHR, TRIM22, TRIM3, TRIM54, TRIM7, TRIP4, TRIQK, TRMT10B, TRNAU1AP, TRPA1, TRPC4, TRPC4AP, TRPM8, TRPV4, TSC22D1, TSGA10IP,
TSLIG1, TSLP, TSPAN10, TSPAN12, TSPAN18, TSPAN5, TSPYL1, TTC24, TTC33, TTC9, TTL, TTLL2, TTYH1, TUBA1C, TUBB2A, TUBB4A, TUBG2, TUBGCP4, TWF2, TXNDC11, TYR, U2SURP, UBA2, UBASH3B, UBC,
UBE2D2, UBE2K, UBE2QL1, UBE2T, UBE4B, UBTF, UFSP1, UGT1A1, UGT3A1, UHMK1, UMOD, UNC119, UPK1A, UPK2, UPP2, UQCRB, UQCRC2, USP17L10, USP17L18, USP17L19, USP17L23, USP17L24, USP17L3, USP20, USP21,
USP30, USP40, USP5, USP50, UTP15, UTP20, VAMP2, VAMP3, VANGL2, VCPKMT, VCX2, VDR, VEGFD, VILL, VLDLR, VNN2, VPREB3, VPS41, VPS50, VRK1, VRK3, VSIG8, VSTM2L, VTCN1, VWA1,
WASHC1, WASHC4, WDR4, WDR49, WDR53, WDR64, WDR89, WFDC10B, WHRN, WNT10B, WNT16, WNT2B, WNT6, XRCC3, YTHDC2, ZAP70, ZBED11, ZBED6, ZBTB25, ZBTB32, ZBTB35, ZBTB39, ZBTB7B, ZC3H11A, ZC3H12A,
ZCCHC24, ZDHHC21, ZDHHC9, ZFP36L1, ZFP64, ZG16B, ZGPAT, ZHX3, ZIC4, ZIK1, ZNF106, ZNF141, ZNF142, ZNF17, ZNF18, ZNF180, ZNF197, ZNF221, ZNF236, ZNF250, ZNF256, ZNF277, ZNF283, ZNF404, ZNF462,
ZNF470, ZNF493, ZNF507, ZNF514, ZNF527, ZNF563, ZNF565, ZNF567, ZNF571, ZNF572, ZNF583, ZNF610, ZNF664, ZNF678, ZNF681, ZNF764, ZNF790, ZNF81, ZNF814, ZNF823, ZNF829, ZNF83, ZNF839, ZNF860, ZNF92,
ZNHIT2, ZSCAN22, ZSCAN32, ZSCAN9, ZSWIM7, ZWINT, ZYX
